Organism: Homo sapiens
Source: Orphanet rare diseases and associated genes

Associated genes (1):
- MTFMT (mitochondrial methionyl-tRNA formyltransferase): disease-causing germline mutation(s), PMID:21907147

Disease: Combined oxidative phosphorylation defect type 15
Combined oxidative phosphorylation defect type 15 is a rare mitochondrial disease due to a defect in mitochondrial protein synthesis characterized by onset in infancy or early childhood of muscular hypotonia, gait ataxia, mild bilateral pyramidal tract signs, developmental delay (affecting mostly speech and coordination) and subsequent intellectual disability. Short stature, obesity, microcephaly, strabismus, nystagmus, reduced visual acuity, lactic acidosis, and a brain neuropathology consistent with Leigh syndrome are also reported.
Identifier: ORPHA:319524
Parent terms: is a Mitochondrial disorder due to a defect in mitochondrial protein synthesis; is a Neurometabolic disease
